ceramide biosynthetic process (GO:0046513)
Danio rerio, FishEnrichr library GO Biological Process GeneRIF

Set type: genes linked to the term through PubMed papers that mention both

Genes (11):
cers1, cers2b, cert1a, gba2, notch1a, notch3, s1pr1, s1pr2, sec24d, smpd2a, smpd5
